Organism: Homo sapiens
Source: GTRD 20.06 (part 1 of 3)
Method: at least one ChIP-seq meta-cluster of the factor in the promoter, -1000 to +100 bp from the transcription start site

Bound genes (7395):
AAAS, AAGAB, AAK1, AAR2, AARS1, AARS2, AASDH, AASDHPPT, AATF, ABCA11P, ABCA15P, ABCA7, ABCB10, ABCB6, ABCB8, ABCB9, ABCC3, ABCD3, ABCE1, ABCF1, ABCF2, ABCG2, ABHD11, ABHD18, ABHD2,
ABI1, ABI2, ABITRAM, ABL2, ABRACL, ABRAXAS2, ABT1, AC001226.1, AC002310.2, AC002310.4, AC002470.1, AC003988.1, AC004257.1, AC004771.4, AC004803.1, AC004839.2, AC004895.1, AC005332.4, AC005342.1, AC005523.1, AC005696.1, AC005779.2, AC005837.4, AC006299.1, AC006449.2,
AC006449.6, AC007029.1, AC007250.1, AC007637.1, AC007881.3, AC007950.2, AC008115.1, AC008572.1, AC008686.1, AC008750.5, AC008764.6, AC008897.2, AC009118.2, AC009133.4, AC009163.7, AC009309.1, AC009403.2, AC009812.1, AC009961.1, AC010271.2, AC010319.3, AC010336.1, AC010504.1, AC010654.1, AC010761.6,
AC010913.1, AC010997.3, AC011466.1, AC011468.5, AC011481.1, AC011495.3, AC011498.1, AC011815.1, AC012313.7, AC012358.3, AC012508.2, AC012615.1, AC012615.4, AC013565.3, AC015795.1, AC015802.4, AC015936.2, AC016257.1, AC016738.1, AC016773.1, AC016876.3, AC017083.1, AC017104.1, AC020765.2, AC020922.4,
AC021016.3, AC022364.1, AC022916.1, AC023509.3, AC024909.1, AC025766.1, AC026191.1, AC026803.2, AC027644.3, AC034102.3, AC044849.1, AC048341.2, AC051619.8, AC053503.5, AC055811.3, AC067930.1, AC068205.2, AC068473.5, AC068724.1, AC069185.1, AC073263.2, AC073508.3, AC073842.2, AC074032.1, AC074044.1,
AC074099.1, AC074135.1, AC079305.1, AC079305.3, AC080013.5, AC083843.2, AC083880.1, AC084082.1, AC087280.2, AC087388.1, AC090360.1, AC090527.3, AC090607.5, AC090617.1, AC091045.1, AC091212.1, AC091271.1, AC091965.1, AC092265.1, AC092279.1, AC092295.1, AC092468.1, AC092944.1, AC093010.2, AC093249.2,
AC093503.1, AC093512.1, AC096920.1, AC097372.1, AC097532.2, AC098934.4, AC099508.1, AC100835.1, AC104123.1, AC104564.2, AC104662.2, AC105137.2, AC106028.2, AC112236.2, AC114271.1, AC114488.3, AC114489.1, AC114956.1, AC114956.3, AC116036.2, AC117383.1, AC117394.2, AC118553.1, AC118754.2, AC120024.1,
AC125494.1, AC127002.2, AC128709.1, AC130343.2, AC131235.3, AC132872.1, AC133550.3, AC133552.5, AC134772.1, AC135048.3, AC135050.5, AC137590.2, AC137630.3, AC139530.1, AC142472.1, AC145285.6, AC211476.2, AC243585.2, AC244034.2, AC244453.2, AC245014.3, AC245052.1, ACAA2, ACACA, ACAD10,
ACAD8, ACAD9, ACADSB, ACADVL, ACAP1, ACAP3, ACAT2, ACBD3, ACBD5, ACBD7, ACCS, ACD, ACLY, ACO2, ACOT13, ACOT2, ACOT7, ACOX1, ACOX3, ACP1, ACP2, ACSS3, ACTA2, ACTG1P25, ACTL6A,
ACTMAP, ACTN1, ACTN3, ACTN4, ACTR1A, ACTR1B, ACTR2, ACTR3B, ACTR6, ACVR1C, ACVR2A, ACYP1, ACYP2, ADAM10, ADAM15, ADAM17, ADAM9, ADAMTS10, ADAMTS3, ADAMTS4, ADAP2, ADAR, ADAT1, ADAT2, ADAT3,
ADCK1, ADCK5, ADCY6, ADCY6-DT, ADGRF3, ADGRG1, ADGRL1-AS1, ADGRV1, ADH5, ADHFE1, ADISSP, ADK, ADM, ADO, ADPGK, ADPGK-AS1, ADPRM, ADPRS, ADRM1, ADSS2, AEBP2, AEN, AF111167.1, AF129075.2, AFF4,
AFF4-DT, AFG1L, AFG2A, AFG3L2, AFMID, AGA, AGAP1, AGFG2, AGPAT1, AGPAT4, AGPAT5, AGTRAP, AHCTF1, AHCYL1, AHCYL2, AHI1, AHSA2P, AIDA, AIG1, AIMP2, AIRIM, AJUBA, AK1, AK2, AK6,
AK8, AK9, AKAP1, AKAP1-DT, AKAP11, AKAP13, AKAP19, AKAP3, AKAP8, AKAP9, AKIP1, AKIRIN2, AKNAD1, AKR1A1, AKR1B1, AKR1D1, AKR1E2, AKT1S1, AKT2, AKTIP, AL008635.1, AL021878.2, AL023803.3, AL023806.1, AL031432.3,
AL031665.2, AL033528.2, AL034428.1, AL035427.1, AL049780.2, AL049796.1, AL080276.2, AL109811.4, AL117332.1, AL118558.3, AL121944.1, AL132857.1, AL133346.1, AL133551.1, AL136172.1, AL136301.1, AL136982.7, AL137027.1, AL137856.1, AL138762.1, AL138831.1, AL138831.2, AL138895.1, AL138966.2, AL139099.4,
AL139288.1, AL157813.1, AL158835.2, AL160291.1, AL161756.1, AL162171.1, AL353708.1, AL353708.3, AL353771.1, AL354919.2, AL355075.4, AL355297.2, AL356441.1, AL356488.2, AL357033.3, AL358472.4, AL358790.1, AL359711.2, AL360012.1, AL391069.3, AL445645.1, AL449266.1, AL449423.1, AL451007.2, AL451085.1,
AL512598.1, AL512604.3, AL590714.1, AL590787.1, AL590822.1, AL592295.4, AL596094.1, AL645941.1, AL662844.4, AL691403.2, AL732314.6, ALDH1A2, ALDH3A2, ALDH6A1, ALDH7A1, ALDH9A1, ALDOA, ALG1, ALG10, ALG10B, ALG11, ALG13, ALG3, ALG5, ALG8,
ALG9, ALKBH3, ALKBH5, ALKBH6, ALKBH7, ALS2, ALYREF, AMBRA1, AMDHD2, AMER1, AMIGO3, AMN1, AMOTL2, AMPD2, AMPD3, ANAPC1, ANAPC10, ANAPC11, ANAPC13, ANAPC15, ANAPC5, ANAPC7, ANG, ANGEL2, ANKFY1,
ANKHD1, ANKHD1-DT, ANKHD1-EIF4EBP3, ANKIB1, ANKLE2, ANKMY2, ANKRA2, ANKRD13C, ANKRD13C-DT, ANKRD13D, ANKRD16, ANKRD17, ANKRD17-DT, ANKRD24, ANKRD37, ANKRD42, ANKRD42-DT, ANKRD45, ANKRD49, ANKRD50, ANKRD53, ANKRD54, ANKRD7, ANKS3, ANKUB1,
ANKZF1, ANLN, ANO6, ANP32B, ANP32E, ANXA2, ANXA2R-AS1, ANXA4, AOPEP, AP000769.2, AP000894.4, AP000936.1, AP001107.5, AP001160.3, AP001267.2, AP001412.1, AP001437.1, AP001619.1, AP003419.2, AP003419.3, AP004609.3, AP005137.2, AP005264.1, AP1G1, AP1M1,
AP1S1, AP1S2, AP2A1, AP2B1, AP2M1, AP2S1, AP3B1, AP3M2, AP3S1, AP4B1, AP4E1, AP4M1, AP4S1, AP5M1, AP5S1, AP5Z1, APAF1, APBB3, APC, APEH, APEX1, APEX2, APH1A, API5, APLF,
APMAP, APOBEC3B, APOBEC3C, APOBEC3D, APOL3, APOLD1, APOM, APTX, AQR, ARAP1, ARAP3, ARB2A, ARCN1, ARF1, ARF3, ARF4, ARF6, ARFGAP2, ARFIP1, ARFIP2, ARHGAP1, ARHGAP11A, ARHGAP11B-DT, ARHGAP19, ARHGAP19-SLIT1,
ARHGAP28, ARHGAP4, ARHGAP5, ARHGEF17, ARHGEF19, ARHGEF26-AS1, ARHGEF39, ARHGEF40, ARHGEF7, ARID1A, ARID1B, ARID2, ARID3B, ARID4A, ARID5B, ARIH1, ARIH2, ARL13B, ARL14EP, ARL15, ARL16, ARL2, ARL2-SNX15, ARL3, ARL4A,
ARL5B, ARL6, ARL6IP1, ARL6IP6, ARMC1, ARMC2, ARMC5, ARMC8, ARMCX1, ARMCX4, ARMH1, ARMH3, ARPC1A, ARPC2, ARPC5, ARPC5L, ARPIN, ARPIN-AP3S2, ARPP19, ARRB2, ARRDC1-AS1, ARRDC2, ARRDC3, ARRDC3-AS1, ARRDC4,
ARSK, ASAH2B, ASB1, ASB16-AS1, ASCC1, ASCC3, ASF1B, ASH1L, ASH2L, ASNS, ASNSD1, ASPH, ASPM, ASTE1, ASXL1, ASXL2, ATAD2, ATAD3A, ATAD3B, ATAD5, ATE1, ATF2, ATF3, ATF4, ATF5,
ATF7, ATF7-NPFF, ATF7IP, ATG10, ATG101, ATG12, ATG13, ATG16L1, ATG2A, ATG3, ATG4A, ATG4B, ATG4C, ATG5, ATG7, ATG9A, ATL2, ATL3, ATM, ATOSB, ATOX1, ATP11B, ATP13A1, ATP13A3, ATP13A4,
ATP1A1-AS1, ATP1B1, ATP23, ATP2A1, ATP2A1-AS1, ATP2B1, ATP2C1, ATP5F1A, ATP5F1B, ATP5F1D, ATP5F1E, ATP5IF1, ATP5MC1, ATP5MC2, ATP5MF, ATP5MF-PTCD1, ATP5MJ, ATP5PB, ATP5PF, ATP6AP2, ATP6V0A1, ATP6V0A2, ATP6V0D1, ATP6V0D1-DT, ATP6V1B2,
ATP6V1C1, ATP6V1D, ATP6V1F, ATP6V1G1, ATP6V1G2, ATP6V1G2-DDX39B, ATP6V1H, ATP7B, ATP8B1-AS1, ATP8B3, ATP9B, ATPSCKMT, ATR, ATRAID, ATRX, ATXN2L, ATXN3, ATXN7L1, AUNIP, AUP1, AURKA, AURKAIP1, AURKB, AVL9, AVPI1,
AXDND1, AXL, AZI2, AZIN1, B2M, B3GALNT2, B3GALT6, B3GALT9, B3GAT3, B4GALT2, B4GALT3, B9D1, B9D2, BABAM1, BABAM2, BACC1, BACE1, BAD, BAG6, BAHCC1, BAIAP2, BAIAP2-DT, BANF1, BANP, BARD1,
BAX, BAZ1B, BAZ2B, BAZ2B-AS1, BBC3, BBIP1, BBS1, BBS4, BBS5, BCAP29, BCAR1, BCAR3, BCAS2, BCAT1, BCDIN3D-AS1, BCKDHA, BCL2L1, BCL2L12, BCL2L13, BCL7B, BCL7C, BCL9L, BCORL1, BCS1L, BDKRB2,
BDP1, BECN1, BEND3, BEST1, BET1L, BFSP1, BHLHE40, BICD2, BICRAL, BIN1, BIRC2, BIRC3, BIRC5, BIVM, BKGD, BLCAP, BLM, BLOC1S1, BLOC1S2, BLOC1S3, BLOC1S5, BLOC1S5-TXNDC5, BLOC1S6, BLTP3B-DT, BLVRB,
BMAL1, BMF, BMP2K, BMP2K-DT, BMPR1A, BMS1, BNC2, BNIP1, BNIP2, BNIP3L, BOD1, BOD1L1, BOLA1, BOLA3-DT, BORA, BORCS7, BORCS8, BPTF, BRAF, BRAP, BRAT1, BRCA1, BRCA2, BRD1, BRD2,
BRD8, BRD9, BRIP1, BRIX1, BRME1, BRMS1, BRMS1L, BROX, BRPF1, BSDC1, BSG, BTAF1, BTBD10, BTBD19, BTD, BTF3, BTF3L4, BTG1, BTG2, BTG2-DT, BUB1, BUB1B, BUB3, BUD13, BUD13-DT,
BUD23, BUD31, BX284668.6, BX323046.1, BYSL, BZW1, BZW2, C10orf143, C10orf88, C10orf88B, C11orf24, C11orf58, C11orf68, C11orf71, C11orf91, C11orf98, C12orf43, C12orf57, C12orf60, C12orf75, C12orf76, C14orf119, C14orf93, C15orf40, C15orf61,
C16orf46, C16orf95, C16orf95-DT, C17orf100, C17orf58, C17orf75, C18orf54, C19orf25, C19orf38, C19orf44, C19orf48P, C19orf53, C1D, C1orf159, C1orf174, C1orf198, C1orf35, C1orf56, C1orf74, C1QTNF6, C1QTNF9B, C1RL, C1RL-AS1, C1S, C20orf96,
C21orf58, C22orf39, C22orf46P, C2CD2L, C2CD3, C2CD5, C2orf42, C2orf69, C2orf76, C2orf92, C3orf38, C4orf33, C4orf46, C5orf22, C5orf24, C5orf34, C6orf118, C6orf120, C6orf52, C6orf58, C6orf62, C7orf25, C7orf57, C8orf44, C8orf48,
C9orf163, C9orf40, C9orf43, CA13, CA5BP1, CAAP1, CAB39L, CABIN1, CACTIN, CACUL1, CACYBP, CAD, CADM4, CALCOCO2, CALM2, CALM3, CALR, CALR3, CALU, CAMK2N1, CAMK4, CAMKMT, CAMLG, CAMTA1, CAND1,
CANX, CAP1, CAPG, CAPS2, CAPZA1, CARD8, CARD8-AS1, CARHSP1, CARHSP1-DT, CARM1, CARS1, CARS2, CASC2, CASC3, CASD1, CASP2, CASP3, CASP7, CASP8, CASP8AP2, CASP9, CAST, CATSPER2P1, CATSPERD, CATSPERG,
CAV1, CBFA2T2, CBFB, CBLB, CBLL1, CBLL1-AS1, CBLN3, CBR3-AS1, CBX1, CBX3, CBX3P2, CBX5, CBX6, CBY1, CC2D1A, CC2D2A, CC2D2B, CCAR1, CCAR2, CCDC102B, CCDC106, CCDC107, CCDC110, CCDC120, CCDC121,
CCDC122, CCDC124, CCDC13, CCDC137, CCDC138, CCDC142, CCDC146, CCDC148, CCDC15, CCDC150, CCDC152, CCDC157, CCDC159, CCDC163, CCDC167, CCDC171, CCDC174, CCDC18, CCDC191, CCDC22, CCDC25, CCDC28A, CCDC28A-AS1, CCDC28B, CCDC30,
CCDC34, CCDC40, CCDC43, CCDC47, CCDC51, CCDC59, CCDC66, CCDC7, CCDC71, CCDC77, CCDC8, CCDC83, CCDC86, CCDC88A, CCDC90B, CCDC91, CCDC97, CCHCR1, CCM2, CCNA2, CCNB1, CCNB1IP1, CCNB2, CCNC, CCND3,
CCNDBP1, CCNE1, CCNF, CCNG2, CCNI, CCNK, CCNL1, CCNT1, CCNT2, CCP110, CCPG1, CCSAP, CCSER2, CCT2, CCT4, CCT5, CCT6A, CCT6B, CCT7, CCT8, CD101-AS1, CD109, CD109-AS1, CD164, CD22,
CD247, CD27-AS1, CD2BP2, CD44, CD44-DT, CD46P1, CD63, CD9, CDADC1, CDC123, CDC14A, CDC14B, CDC16, CDC20, CDC20-DT, CDC20B, CDC23, CDC25A, CDC25B, CDC25C, CDC26, CDC27, CDC37, CDC37L1, CDC37L1-DT,
CDC40, CDC42, CDC42EP1, CDC42EP4, CDC42SE1, CDC42SE2, CDC45, CDC50A, CDC5L, CDC6, CDC7, CDCA2, CDCA3, CDCA4, CDCA5, CDCA7, CDCA7L, CDCA8, CDCP2, CDHR3, CDIN1, CDIPT, CDIPTOSP, CDK1, CDK11B,
CDK12, CDK13, CDK19, CDK2, CDK2AP2, CDK4, CDK5R1, CDK5RAP1, CDK5RAP2, CDK5RAP3, CDKAL1, CDKL3, CDKN1A, CDKN2A, CDKN2B-AS1, CDKN2C, CDKN2D, CDKN3, CDNF, CDO1, CDR2, CDR2-DT, CDS2, CDT1, CDV3,
CEACAM16-AS1, CEBPG, CEBPZ, CELF1, CELSR3, CEMIP2, CENATAC, CENPA, CENPBD1P, CENPC, CENPE, CENPF, CENPH, CENPI, CENPK, CENPL, CENPM, CENPN, CENPO, CENPP, CENPQ, CENPS, CENPS-CORT, CENPT, CENPU,
CENPW, CENPX, CEP120, CEP126, CEP128, CEP131, CEP135, CEP15, CEP152, CEP162, CEP192, CEP20, CEP250, CEP290, CEP295, CEP350, CEP41, CEP43, CEP44, CEP55, CEP57, CEP57L1, CEP63, CEP68, CEP72,
CEP76, CEP78, CEP85, CEP89, CEP95, CEPT1, CERS5, CERS6, CERT1, CES2, CETN3-AS1, CFAP119, CFAP144, CFAP184, CFAP20, CFAP20DC, CFAP210, CFAP298, CFAP298-TCP10L, CFAP300, CFAP410, CFAP43, CFAP54, CFAP57, CFAP68,
CFAP91, CFAP96, CFDP1, CFL1, CGGBP1, CHAC1, CHAC2, CHAF1A, CHAMP1, CHCHD1, CHCHD2, CHCHD3, CHCHD4, CHCHD5, CHCHD7, CHCT1, CHD1, CHD2, CHD4, CHD8, CHEK1, CHEK2, CHERP, CHFR, CHLSN,
CHM, CHMP1A, CHMP1B, CHMP3, CHMP4A, CHMP4B, CHMP6, CHN1, CHP1, CHRAC1, CHRNA1, CHTF18, CHTOP, CHUK, CHURC1, CHURC1-FNTB, CIAO2A, CIAO2B, CIART, CIC, CIDECP1, CIMAP1C, CIMAP3, CIMIP5, CIP2A,
CIPC, CIRBP, CIRSR, CISD1, CISD2, CIT, CKAP2, CKAP2-DT, CKAP2L, CKAP5, CKLF, CKLF-CMTM1, CKMT2-AS1, CKS1B, CKS2, CLASP2, CLASRP, CLCC1, CLCF1, CLCN3, CLCN5, CLCN6, CLCN7, CLDN6, CLDND1,
CLDND1-AS1, CLDND2, CLEC11A, CLEC16A, CLGN, CLHC1, CLIC1, CLIC4, CLIP1, CLK1, CLK2, CLK3, CLK4, CLN3, CLN6, CLN8, CLNS1A, CLP1, CLPB, CLPTM1, CLSPN, CLTA, CLTC, CLUH, CLXN,
CMC1, CMC2, CMTM3, CMTR1, CNBD2, CNBP, CNGA4, CNIH3, CNN1, CNN2, CNNM2, CNNM3, CNOT1, CNOT10, CNOT2, CNOT3, CNOT4, CNOT8, CNOT9, CNPPD1, CNPY2, CNPY4, CNRIP1, CNTD1, CNTLN,
CNTRL, CNTROB, COA1, COA3, COA4, COA5, COA6, COA6-AS1, COA7, COASY, COG1, COG4, COL12A1, COL16A1, COL1A1, COMMD1, COMMD10, COMMD4, COMMD9, COMTD1, COP1, COPA, COPB1, COPB2, COPB2-DT,
COPE, COPG1, COPG2, COPRS, COPS3, COPS4, COPS5, COPS7A, COPS7B, COPS8, COPS8-DT, COPZ1, COPZ2, COQ10A, COQ10B, COQ3, COQ4, COQ5, COQ6, COQ7, COQ7-DT, COQ8A, COQ8B, CORO1C, CORO2B,
CORO6, CORO7, CORO7-PAM16, COTL1, COX10, COX11, COX14, COX15, COX16, COX17, COX18, COX20, COX5A, COX6B1, COX7A2, COX7A2L, COX7B, COX8A, COXFA4, CPAP, CPB2-AS1, CPEB1, CPEB2, CPEB2-DT, CPEB4,
CPNE1, CPOX, CPS1, CPSF2, CPSF3, CPSF4, CPSF7, CPT1A, CPT1C, CPT2, CPTP, CR1L, CRADD, CRAMP1, CRCP, CREB1, CREB3, CREB3L2, CREB3L4, CREB5, CREBRF, CREBZF, CRELD1, CREM, CRIP2,
CRKL, CRNKL1, CROCCP2, CRTC1, CRTC3-AS1, CRY1, CRY2, CRYZ, CRYZL1, CS, CSAD, CSDE1, CSE1L, CSE1L-DT, CSF1, CSKMT, CSNK1D, CSNK2B, CSPP1, CSRNP2, CSRP1, CSRP1-AS1, CSRP2, CSTF1, CSTF2T,
CSTF3, CSTF3-DT, CSTPP1, CTBP2, CTCF, CTDNEP1, CTDP1, CTDP1-DT, CTDSP1, CTDSPL2, CTF1, CTNNB1, CTNS, CTPS1, CTSA, CTSL, CTU1, CUEDC1, CUL3, CUL4A, CUL5, CUTA, CUTC, CWC22, CWC25,
CWC27, CWF19L1, CWF19L2, CXCL2, CXXC1, CYB561A3, CYB5A, CYB5B, CYB5D2, CYB5R1, CYB5R3, CYB5R5, CYCS, CYGB, CYLD, CYLD-AS1, CYP20A1, CYP2R1, CYP46A1, DAB2IP, DACT1, DAD1, DAG1, DALRD3, DAND5,
DARS1, DARS1-AS1, DARS2, DAXX, DAZAP2, DBF4, DBF4B, DBI, DBP, DBR1, DBT, DCAF1, DCAF10, DCAF11, DCAF12, DCAF13, DCAF15, DCAF16, DCAF5, DCAF6, DCAF7, DCAF8, DCAKD, DCBLD2, DCK,
DCLRE1A, DCLRE1B, DCLRE1C, DCP1A, DCP1B, DCP2, DCPH1, DCTN2, DCTN3, DCTN4, DCTN5, DCTPP1, DCUN1D3, DCUN1D4, DCXR, DCXR-DT, DDA1, DDAH2, DDB1, DDB2, DDHD1, DDHD1-DT, DDHD2, DDIAS, DDIT3,
DDIT4, DDRGK1, DDX1, DDX10, DDX11, DDX11-AS1, DDX17, DDX18, DDX19A, DDX19A-DT, DDX19B, DDX21, DDX23, DDX24, DDX31, DDX39A, DDX39B, DDX39B-AS1, DDX3X, DDX42, DDX46, DDX47, DDX49, DDX5, DDX50,
DDX51, DDX55, DDX56, DDX59, DDX6, DECR1, DEDD, DEDD2, DEK, DELE1, DENND2A, DENND2B, DENND4A, DENND5B-AS1, DEPDC1, DEPDC1-AS1, DEPDC1B, DEPDC4, DERL1, DERL2, DERL3, DESI1, DET1, DFFA, DGAT1,
DGCR8, DGLUCY, DGUOK, DHCR7, DHFR, DHFR2, DHODH, DHPS, DHRS1, DHRS4, DHRS4-AS1, DHRS7B, DHTKD1, DHX15, DHX29, DHX30, DHX35, DHX38, DHX40, DHX57, DHX8, DHX9, DIABLO, DIAPH1, DIAPH1-AS1,
DIAPH3, DICER1, DICER1-AS1, DIDO1, DIMT1, DIO3OS, DIP2A, DIP2C, DIS3, DISP3, DIXDC1, DKKL1, DLAT, DLC1, DLD, DLEU2, DLG2, DLG4, DLGAP4, DLGAP4-AS1, DLGAP5, DLST, DLX2-DT, DMAC2, DMAC2L,
DMAP1, DMC1, DMTF1, DMTF1-AS1, DNA2, DNAAF10, DNAAF19, DNAAF3, DNAAF8, DNAH6, DNAI1, DNAI3, DNAI4, DNAI7, DNAJA2, DNAJA2-DT, DNAJA3, DNAJB1, DNAJB11, DNAJB4, DNAJB5, DNAJB5-DT, DNAJB9, DNAJC13, DNAJC16,
DNAJC17, DNAJC2, DNAJC21, DNAJC27, DNAJC27-AS1, DNAJC7, DNAJC8, DNAJC9, DNAJC9-AS1, DNALI1, DNASE2, DNM1L, DNMT1, DNMT3B, DNTTIP2, DOHH, DOK1, DOLPP1, DONSON, DOP1B, DORIP1, DPAGT1, DPF2, DPH2, DPH3,
DPH6, DPH6-DT, DPH7, DPM1, DPP3, DPP8, DPP9, DPY19L3, DPY19L3-DT, DPY19L4, DPY30, DPYD, DPYSL2, DPYSL3, DR1, DRAM2, DRAP1, DRC10, DRC4, DRC8, DRC9, DROSHA, DSCC1, DSE, DSN1,
DST, DSTN, DTD1, DTL, DTWD1, DTX3, DTYMK, DUBR, DUS1L, DUS2, DUS3L, DUS4L, DUSP12, DUSP16, DUSP18, DUSP19, DUSP3, DUSP6, DUT, DUT-AS1, DVL2, DVL3, DXO, DYNC1I2, DYNC1LI1,
DYNC1LI2-DT, DYNC2I2, DYNLL1, DYNLL2, DYNLL2-DT, DYNLT2, DYNLT2B, DYNLT4, DYRK1A, DYRK1B, DYRK2, DYRK3, DZIP1L, DZIP3, E2F1, E2F2, E2F3, E2F6, E2F7, E2F8, E4F1, EAF1, EAF2, EAPP, EBAG9,
EBLN3P, EBNA1BP2, EBP, ECE1, ECE2, ECH1, ECHDC1, ECM1, ECPAS, ECT2, EDC3, EDC4, EDEM3, EDRF1, EDRF1-DT, EED, EEF1A1, EEF1A1P23, EEF1AKMT1, EEF1AKMT3, EEF1B2, EEF1E1, EEF1G, EEPD1, EFCAB11,
EFCAB12, EFCAB6, EFCAB6-DT, EFCAB7, EFEMP2, EFHB, EFHC1, EFTUD2, EGR1, EHBP1, EHHADH, EHMT1, EI24, EID2, EID2B, EIF1, EIF1AD, EIF1AX, EIF1B, EIF2A, EIF2AK1, EIF2AK3, EIF2AK3-DT, EIF2B1, EIF2B2,
EIF2B5, EIF2S1, EIF2S2, EIF2S3, EIF3A, EIF3B, EIF3D, EIF3E, EIF3F, EIF3H, EIF3I, EIF3J, EIF3J-DT, EIF3K, EIF3L, EIF3M, EIF4A1, EIF4A2, EIF4A3, EIF4B, EIF4E, EIF4EBP1, EIF4ENIF1, EIF4G2, EIF4G3,
EIF4H, EIF5, EIF5B, EIF6, EIPR1, ELAC2, ELAVL1, ELF1, ELL3, ELMOD3, ELN-AS1, ELOA-AS1, ELOB, ELOC, ELP1, ELP2, ELP3, ELP5, ELP6, EMC1, EMC1-AS1, EMC3, EMC4, EMC6, EMC7,
EMD, EME1, EMG1, EMG1-1, EMILIN1, EML1, EMP1, EMSY, EMSY-DT, ENC1, ENO1, ENO1-AS1, ENO3, ENOPH1, ENOX2, ENSA, ENSG00000004866, ENSG00000064489, ENSG00000115239, ENSG00000119812, ENSG00000120709, ENSG00000139323, ENSG00000140650, ENSG00000141979, ENSG00000144455,
ENSG00000144785, ENSG00000145391, ENSG00000151067, ENSG00000152926, ENSG00000158169, ENSG00000159216, ENSG00000159239, ENSG00000163156, ENSG00000164053, ENSG00000166272, ENSG00000167774, ENSG00000174840, ENSG00000176124, ENSG00000176912, ENSG00000178636, ENSG00000180385, ENSG00000181135, ENSG00000181222, ENSG00000184220, ENSG00000186301, ENSG00000186448, ENSG00000188185, ENSG00000188223, ENSG00000196096, ENSG00000196295,
ENSG00000196605, ENSG00000196741, ENSG00000196826, ENSG00000198106, ENSG00000198211, ENSG00000200084, ENSG00000203321, ENSG00000203497, ENSG00000203761, ENSG00000203804, ENSG00000205464, ENSG00000205794, ENSG00000206120, ENSG00000206145, ENSG00000213160, ENSG00000213904, ENSG00000214189, ENSG00000214347, ENSG00000214439, ENSG00000214796, ENSG00000214826, ENSG00000215067, ENSG00000215154, ENSG00000215464, ENSG00000215838,
ENSG00000216775, ENSG00000220804, ENSG00000223478, ENSG00000223635, ENSG00000223725, ENSG00000223734, ENSG00000223745, ENSG00000223797, ENSG00000224043, ENSG00000224157, ENSG00000224311, ENSG00000224441, ENSG00000224467, ENSG00000224505, ENSG00000224647, ENSG00000225914, ENSG00000225975, ENSG00000226419, ENSG00000226644, ENSG00000226856, ENSG00000226864, ENSG00000227036, ENSG00000227110, ENSG00000227262, ENSG00000227492,
ENSG00000227540, ENSG00000227543, ENSG00000227634, ENSG00000227671, ENSG00000228175, ENSG00000228201, ENSG00000228242, ENSG00000228265, ENSG00000228274, ENSG00000228288, ENSG00000228293, ENSG00000228327, ENSG00000228350, ENSG00000228393, ENSG00000228404, ENSG00000228624, ENSG00000228801, ENSG00000229291, ENSG00000229388, ENSG00000229539, ENSG00000229582, ENSG00000229647, ENSG00000230310, ENSG00000230337, ENSG00000230521,
ENSG00000230530, ENSG00000230630, ENSG00000230658, ENSG00000230695, ENSG00000231154, ENSG00000231188, ENSG00000231294, ENSG00000231304, ENSG00000231711, ENSG00000231770, ENSG00000231840, ENSG00000232104, ENSG00000232412, ENSG00000232807, ENSG00000233058, ENSG00000233396, ENSG00000233509, ENSG00000233672, ENSG00000233797, ENSG00000233806, ENSG00000233825, ENSG00000233937, ENSG00000233975, ENSG00000234494, ENSG00000234695,
ENSG00000235013, ENSG00000235084, ENSG00000235214, ENSG00000235354, ENSG00000235790, ENSG00000236021, ENSG00000236200, ENSG00000236269, ENSG00000236514, ENSG00000236617, ENSG00000236677, ENSG00000237021, ENSG00000237054, ENSG00000237276, ENSG00000237301, ENSG00000237436, ENSG00000237980, ENSG00000238279, ENSG00000238287, ENSG00000239523, ENSG00000239969, ENSG00000240050, ENSG00000240063, ENSG00000240790, ENSG00000240875,
ENSG00000242337, ENSG00000242759, ENSG00000243024, ENSG00000243501, ENSG00000244573, ENSG00000244879, ENSG00000245112, ENSG00000245322, ENSG00000245904, ENSG00000245910, ENSG00000245958, ENSG00000246095, ENSG00000246250, ENSG00000246263, ENSG00000246560, ENSG00000247199, ENSG00000247735, ENSG00000248101, ENSG00000248275, ENSG00000248925, ENSG00000248996, ENSG00000249085, ENSG00000249572, ENSG00000249650, ENSG00000249673,
ENSG00000249679, ENSG00000249773, ENSG00000249898, ENSG00000250222, ENSG00000250299, ENSG00000250938, ENSG00000251003, ENSG00000251535, ENSG00000251569, ENSG00000252139, ENSG00000252211, ENSG00000253330, ENSG00000253390, ENSG00000253552, ENSG00000253582, ENSG00000253603, ENSG00000253695, ENSG00000253917, ENSG00000254635, ENSG00000254678, ENSG00000254692, ENSG00000254732, ENSG00000254791, ENSG00000254854, ENSG00000254860,
ENSG00000255073, ENSG00000255121, ENSG00000255139, ENSG00000255198, ENSG00000255234, ENSG00000255254, ENSG00000255292, ENSG00000255326, ENSG00000255330, ENSG00000255400, ENSG00000255432, ENSG00000255439, ENSG00000255507, ENSG00000255508, ENSG00000255513, ENSG00000255517, ENSG00000255663, ENSG00000255835, ENSG00000255921, ENSG00000255966, ENSG00000256028, ENSG00000256100, ENSG00000256206, ENSG00000256407, ENSG00000256514,
ENSG00000256591, ENSG00000256594, ENSG00000256632, ENSG00000256825, ENSG00000256861, ENSG00000256950, ENSG00000256966, ENSG00000257135, ENSG00000257155, ENSG00000257303, ENSG00000257327, ENSG00000257355, ENSG00000257433, ENSG00000257800, ENSG00000257921, ENSG00000258017, ENSG00000258082, ENSG00000258101, ENSG00000258311, ENSG00000258325, ENSG00000258380, ENSG00000258384, ENSG00000258457, ENSG00000258465, ENSG00000258503,
ENSG00000258529, ENSG00000258568, ENSG00000258633, ENSG00000258653, ENSG00000258674, ENSG00000258677, ENSG00000258691, ENSG00000258704, ENSG00000258790, ENSG00000258924, ENSG00000258957, ENSG00000258999, ENSG00000259053, ENSG00000259080, ENSG00000259132, ENSG00000259164, ENSG00000259171, ENSG00000259316, ENSG00000259467, ENSG00000259522, ENSG00000259577, ENSG00000259595, ENSG00000259687, ENSG00000259826, ENSG00000259843,
ENSG00000260000, ENSG00000260007, ENSG00000260156, ENSG00000260170, ENSG00000260219, ENSG00000260285, ENSG00000260342, ENSG00000260475, ENSG00000260498, ENSG00000260537, ENSG00000260608, ENSG00000260729, ENSG00000260735, ENSG00000260742, ENSG00000260778, ENSG00000260806, ENSG00000260874, ENSG00000260924, ENSG00000260927, ENSG00000261002, ENSG00000261067, ENSG00000261071, ENSG00000261202, ENSG00000261215, ENSG00000261242,
ENSG00000261420, ENSG00000261431, ENSG00000261459, ENSG00000261485, ENSG00000261717, ENSG00000261832, ENSG00000261886, ENSG00000262304, ENSG00000262481, ENSG00000262633, ENSG00000262660, ENSG00000262728, ENSG00000262879, ENSG00000263020, ENSG00000263063, ENSG00000263307, ENSG00000263620, ENSG00000263809, ENSG00000263884, ENSG00000264187, ENSG00000264300, ENSG00000264538, ENSG00000264545, ENSG00000264920, ENSG00000265008

Factor: RBL2 (RB transcriptional corepressor like 2)
